GO term: heme oxidation
Species: Macaca mulatta
Database: Gene Ontology annotations
Description: The chemical reactions and pathways resulting in the loss of electrons from one or more atoms in heme.
Identifier: GO:0006788
Synonyms: haem oxidation
Parent terms: is a heme metabolic process; part of porphyrin-containing compound catabolic process
Aspect: biological process
Evidence codes: IBA biological aspect of ancestor; IEA electronic annotation

Genes annotated directly (2):
- HMOX1 (heme oxygenase 1): involved in, IBA; IEA
- HMOX2 (heme oxygenase 2): involved in, IEA; IBA
